Organism: Homo sapiens
Source: miEAA, miRWalk GO mature

microRNAs (14):
hsa-let-7a-5p, hsa-miR-122-5p, hsa-miR-148a-3p, hsa-miR-18a-5p, hsa-miR-18b-5p, hsa-miR-191-5p, hsa-miR-192-5p, hsa-miR-193b-3p, hsa-miR-196a-5p, hsa-miR-215-5p, hsa-miR-331-3p, hsa-miR-340-5p, hsa-miR-615-3p, hsa-miR-92a-3p

microRNA set: GO0008278 cohesin complex
